# Proton-transporting V-type ATPase Complex (GO:0033176)

Organism: Homo sapiens
Source: Enrichr library GO Cellular Component 2026
Set type: genes annotated to a Gene Ontology cellular component
Resource: http://www.geneontology.org/

Genes (13):
ATP6AP1, ATP6AP2, ATP6V0A1, ATP6V0A2, ATP6V0A4, ATP6V0D1, ATP6V0D2, ATP6V1B1, ATP6V1D, ATP6V1F, TCIRG1, VMA12, VMA22
